Organism: Homo sapiens
Source: KEA3, PIPs library
Content: binding partners predicted by PIPs

Interacting proteins (9):
ACTG1 CASP3 CDC25A CDC25C CDC6 EFNB2 FZR1 PI4KB STK38

Kinase: STK25 (serine/threonine kinase 25)
